Organism: Danio rerio
Source: Gene Ontology annotations
Aspect: molecular function
Evidence codes: IEA electronic annotation

Genes annotated directly (1):
- ubiad1 (UbiA prenyltransferase domain containing 1): enables, IEA

GO term: 4-hydroxybenzoate polyprenyltransferase activity
Catalysis of the reaction: 4-hydroxybenzoate + an all-trans-polyprenyl diphosphate = a 4-hydroxy-3-all-trans-polyprenylbenzoate + diphosphate.
Identifier: GO:0008412
Synonyms: 4-HB polyprenyltransferase activity; para-hydroxybenzoate transferase activity; para-hydroxybenzoate-polyprenyl diphosphate transferase activity; para-hydroxybenzoate:polyprenyltransferase activity; PHB polyprenyl diphosphate transferase activity
Parent terms: is a prenyltransferase activity
